Organism: Mus musculus
Source: Mouse Genome Informatics, Mammalian Phenotype annotations of single-gene genotypes

Genes whose perturbation gives this phenotype (2):
- Cav1 (caveolin 1, caveolae protein): Cav1<tm1Mls>/Cav1<tm1Mls> PMID:17517963
- Arpc3 (actin related protein 2/3 complex, subunit 3): Arpc3<Gt(XG476)Byg>/Arpc3<Gt(XG476)Byg> PMID:22492726

Further genes annotated to more specific terms (7):
- Ager (advanced glycosylation end product-specific receptor)
- Arhgef7 (Rho guanine nucleotide exchange factor)
- Nfkb2 (nuclear factor of kappa light polypeptide gene enhancer in B cells 2, p49/p100)
- Pdgfra (platelet derived growth factor receptor, alpha polypeptide)
- Plec (plectin)
- Spp1 (secreted phosphoprotein 1)
- Usp6nl (USP6 N-terminal like)

Phenotype: abnormal fibroblast chemotaxis
any anomaly in the directed movement of a fibroblast cell population guided by a specific chemical concentration gradient; movement may be towards a higher concentration (positive chemotaxis) or towards a lower concentration (negative chemotaxis)
Identifier: MP:0020415
Synonyms: abnormal directed fibroblast migration
Parent terms: is a abnormal cell chemotaxis; is a abnormal fibroblast migration
Child terms with annotated genes: decreased fibroblast chemotaxis (6); increased fibroblast chemotaxis (2)
